Organism: Mus musculus
Source: Gene Ontology annotations
Aspect: biological process
Evidence codes: IDA direct assay; IEA electronic annotation; IGI genetic interaction; IMP mutant phenotype; ISO sequence orthology; ISS sequence or structural similarity

Genes annotated directly (9):
- Ptk2 (PTK2 protein tyrosine kinase 2): acts upstream of or within, IMP PMID:15378065
- Epha7 (Eph receptor A7): involved in, IDA (occurs in hippocampus stratum radiatum) PMID:19036963
- Robo1 (roundabout guidance receptor 1): involved in, ISO
- Wnt5a (WNT family member 5A): involved in, IDA PMID:18986540
- Mdga1 (MAM domain containing glycosylphosphatidylinositol anchor 1): involved in, ISO
- Negr1 (neuronal growth regulator 1): involved in, ISO; IEA
- Tlr2 (toll-like receptor 2): involved in, IGI with UniProtKB:P05067, UniProtKB:P49768 (occurs in brain) PMID:22198949
- Slit1 (slit guidance ligand 1): involved in, ISS
- Rhoa (ras homolog family member A): involved in, ISO

Further genes annotated to more specific terms (6):
- Clstn3 (calsyntenin 3)
- Gsk3b (glycogen synthase kinase 3 beta)
- Dkk1 (dickkopf WNT signaling pathway inhibitor 1)
- Ptpn13 (protein tyrosine phosphatase, non-receptor type 13)
- App (amyloid beta precursor protein)
- Cbln1 (cerebellin 1 precursor protein)

GO term: negative regulation of synapse assembly
Any process that stops, prevents, or reduces the frequency, rate or extent of synapse assembly, the aggregation, arrangement and bonding together of a set of components to form a synapse.
Identifier: GO:0051964
Synonyms: down regulation of synapse assembly; down-regulation of synapse assembly; downregulation of synapse assembly; negative regulation of synapse biogenesis; negative regulation of synaptogenesis
Parent terms: is a negative regulation of nervous system development; is a regulation of synapse assembly; is a negative regulation of cell junction assembly; is a negative regulation of synapse organization
Regulates: negatively regulates synapse assembly
Child terms with annotated genes: negative regulation of synaptic assembly at neuromuscular junction (1); negative regulation of excitatory synapse assembly (2); negative regulation of presynapse assembly (2); negative regulation of inhibitory synapse assembly (1)
